Kinase: JAK2 (Janus kinase 2)
Species: Homo sapiens
Database: KEA3, Cheng.PPI library
Content: binding partners compiled by Cheng and colleagues

Interacting proteins (109):
TCF4 PPP2R1B STAP2 NFKBIA PTPRJ PKD1 INSR MPL TUB BRCA1 VAV1 HSPA8 EGFR FES PTPN12 SH2B2 AGTR1 STAM2 SHC1 DNAJA3 LEPR RAF1 PTPA FGFR1 PTPN11
BCR SKP2 CTLA4 SH2B1 GRB10 LYN JAK3 IL3RA STAT5A PRMT5 TRAF6 NCK1 PIK3R1 ASB2 PTK2 PTK2B STAM SCN9A PPP1CC VHL CSF3R RBMX IKBKG IL5RA ALK
MST1R EPOR TEC G3BP1 YES1 IL2RB STAT5B GHR IFNGR2 UBASH3B GRB2 STAT1 HTR2A STAT2 IFNGR1 IL12RB2 MDK PLCG2 IRS1 H3-4 CXCR4 TNFRSF1A PLCG1 PPP2R5A PPP2CA
ABL1 OSMR CCR5 STAT3 SOCS3 IL4R IGF1R CCR2 PRLR IL23R TSHR HSP90AA1 ERBB3 CSF2RB PPIA KIT PTPN6 CRLF2 PTPRC HES5 FYN PDGFRB VCP HES1 HSP90AB1
SOCS1 IRS2 ELP2 CDKN1B GTF2I SIRPA ERBB2 PTPN1 ASS1
